Organism: Homo sapiens
Source: DrugCentral

Targets (14):
- CACNA1C (calcium voltage-gated channel subunit alpha1 C): blocker; mechanism of action; pKi 9.6; ion channel
- SCN2A (sodium voltage-gated channel alpha subunit 2): pIC50 4.44; ion channel
- TTR (transthyretin): pIC50 5.921; secreted
- ADORA3 (adenosine A3 receptor): pKi 5.081; gpcr
- SCN1A (sodium voltage-gated channel alpha subunit 1): pIC50 4.44; ion channel
- CACNA1H (calcium voltage-gated channel subunit alpha1 H): pIC50 5.056; ion channel
- CYP2C19 (cytochrome P450 family 2 subfamily C member 19): pIC50 5.523; enzyme
- CACNG1 (calcium voltage-gated channel auxiliary subunit gamma 1): ion channel
- SCN3A (sodium voltage-gated channel alpha subunit 3): pIC50 4.44; ion channel
- CACNA1F (calcium voltage-gated channel subunit alpha1 F): gating inhibitor; pIC50 6; ion channel
- CACNA1D (calcium voltage-gated channel subunit alpha1 D): gating inhibitor; mechanism of action; pIC50 8.4; ion channel
- CYP2C9 (cytochrome P450 family 2 subfamily C member 9): pIC50 6.523; enzyme
- KCNN4 (potassium calcium-activated channel subfamily N member 4): blocker; pIC50 7.6; ion channel
- KCNH2 (potassium voltage-gated channel subfamily H member 2): pIC50 5; ion channel

Compound: nitrendipine
